Melanosis
Homo sapiens, Enrichr library PhenGenI Association 2021

Set type: genes mapped to variants associated with a trait
Resource: https://www.ncbi.nlm.nih.gov/gap/phegeni

Genes (10):
BNC2, EIF6, EXOC2, FANCA, IRF4, MC1R, MMP24OS, RPS2P1, TYR, XPOTP1
